meiotic cell cycle entry and sporulation in haploid
Schizosaccharomyces pombe, PomBase single-locus phenotype annotations

A cellular process phenotype in which haploid cells undergo meiotic nuclear division and attempt to sporulate. Haploid meiosis often results in the formation of a structure that resembles an azygotic ascus. Spores produced from a haploid cell have poor viability and appear to contain only 1/2C DNA on average.

Identifier: FYPO:0001886
Parent terms: is a abnormal meiotic cell cycle entry
Child terms with annotated genes: meiotic cell cycle entry and sporulation in haploid during nitrogen starvation (2)

Genes whose perturbation gives this phenotype (9):
- cut4 (anaphase-promoting complex platform subcomplex scaffold subunit Apc1): cut4- (unknown, Not assayed or wild type, microscopy) PMID:19117951
- med31 (mediator complex subunit Med31): sep10-412 (unknown, Not assayed or wild type, microscopy) PMID:10392445
- mei2 (RNA-binding protein Mei2): mei2-SATA (amino_acid_mutation, Overexpression, Flow cytometry data) PMID:9062192; mei2-SATA (amino_acid_mutation, Overexpression, microscopy) PMID:9062192
- mei3 (meiosis inducing protein Mei3;protein Mei3): mei3+ (wild_type, Overexpression, microscopy) PMID:3034608; mei3+ (wild_type, Overexpression, cell growth assay) PMID:3357510; mei3-RA3 (amino_acid_mutation, Not assayed or wild type, Other) PMID:12664134
- obr1 (NAD(P)H dehydrogenase (quinone)): obr1delta (deletion, Other) PMID:12511578; obr1+ (wild_type, Overexpression, Other) PMID:12511578
- pat1 (serine/threonine protein kinase Ran1/Pat1): pat1-114 (amino_acid_mutation, Not assayed or wild type, microscopy) PMID:3870979; pat1-114 (amino_acid_mutation, Not assayed or wild type, cell growth assay) PMID:8824587; pat1-114 (amino_acid_mutation, Not assayed or wild type, microscopy) PMID:10805744; 5 more
- rhp6 (ubiquitin-conjugating enzyme E2 2): sng1- (nucleotide_mutation, Not assayed or wild type, microscopy) PMID:9710635
- sla1 (La-motif domain-containing protein): sla1deltaC229-298 (partial_amino_acid_deletion, Not assayed or wild type, cell growth assay) PMID:14745200; sla1-RRM (partial_amino_acid_deletion, Overexpression, microscopy) PMID:14665462; sla1deltaC229-298 (partial_amino_acid_deletion, Overexpression, microscopy) PMID:14665462
- swi6 (heterochromatin (HP1) family chromodomain protein Swi6): swi6-115 (amino_acid_mutation, Not assayed or wild type, microscopy) PMID:1620099

Further genes annotated to more specific terms (2):
clr1, byr2
